# TPRX1 (tetrapeptide repeat homeobox 1)

Organism: Homo sapiens
Source: ChEA3 tissue library, all tissues
Content: genes co-expressed with the factor in samples of this tissue

Co-expressed genes (300):
ZSCAN5B PRAMEF15 PRAMEF19 PRAMEF6 DUXA CTB-25J19.1 PRAMEF27 HNRNPCL2 PRAMEF25 LEUTX PRAMEF4 PRAMEF11 PRAMEF9 KHDC1P1 ZNF679 ZSCAN4 PRAMEF5 PRAMEF18 MBD3L3 PRAMEF14 RP11-88I21.1 RP11-554D14.4 KLF17 PRAMEF17 MBD3L2
PRAMEF22 PRAMEF20 HNRNPCL3 HNRNPCL1 ZNF280A ZNF735 TRIM53BP FOXR1 ZNF723 FAM151A BIK KHDC1L HNRNPCL4 RP11-321E2.13 KHDC3L BRDT RP11-432M8.17 PRSS58 C1DP4 PRAMEF12 ARGFX MAJIN RFPL4A TRIM60 RP11-265D19.6
PRAMEF1 DPPA5 RP11-1217F2.22 IL17B CCNE1 ZIM3 RFPL1 TRIM53AP PABPN1L DPPA3P2 C1DP2 ZNF296 GIP TAS1R1 SPMIP9 RP11-257K9.8 AC005682.6 DPRX HDGFL1 DPPA3 PKD1L3 ATP1B3P1 SSU72L2 ACTL8 ZNF728
SSU72L5 RP11-561N12.2 CCNA1 ZNF479 RP11-366M4.19 PDCL3 ZP4 TRIM43B LYPD4 FMR1NB NANOGNB TRIM43CP SIAH1 RP11-432M8.11 OOEP HIPK4 KHDC1 OXT SOX15 TRIM75 AC009060.1 NAA11 FIGLA SSU72L4 RPL10L
CFAP58 SPMAP2 TMEM92 GINS3 TRIM61 ZNF534 FRAT2 OR8G5 SERTAD3 DPPA2 LRRC38 RBMY1A1 RHEBL1 NLRP13 GDF9 MFAP1 RFPL2 SSX2 ATP5PBP7 TOR1B NLRP4 MSRA DMRTB1 MFSD2A H1-7
SLC6A5 AC004813.1 HTR3C LHB SERTAD1 CXorf49 CXorf49B AURKC AC073333.1 AC008810.1 AL135745.1 EOLA2 GPATCH3 ALPG OR8G3 CNBD1 TRIM43 COX4I2 TEX19 ZP2 ARL4D GATA6 MAGEB3 TCF24 DNMT1
TRIM51BP YRDC SNAPC2 H1-1 CCNB1 TUBB8P8 H1-8 ALLC SSX4 SSX4B RFPL4AL1 SLC35E4 TLE6 TUBB8P6 AC026248.1 MEIKIN ZNF705EP NRBF2 ASS1P11 PCP4L1 RP11-748H22.1 RP11-402P6.12 PARL ZNF716 RHOXF2B
BZW1P2 IGHVII-44-2 THAP11 GSC SSX2B RIIAD1 MTCO1P42 SSU72L6 IQCJ ZNF705A ZNF668 ZP1 OOSP2 MKRN4P TUBB8P11 ELOBP2 AL136097.1 TOX2 RP11-402P6.13 SCNM1 RHOXF2 TIMM8A SAP18 ATG5 GTF2A1L
DUSP12 CENPA ABCC6P1 AF111168.1 TTC9C FBXO5 EIF4E1B MT-ND1 RPSAP3 SPPL3 LARP1B ATG14 CDK7 AKAP8 GPHA2 YY1 CCDC178 TUBBP5 H2AC1 YPEL2 RSPH10B PLPP2 CLPP TRIM49 METTL21A
KDM4E GBX2 RPS13 PHF23 UBE2C ZFYVE1 TUBB7P AC010091.1 RP11-78F17.3 SAXO1 CUL2 SLC22A14 NOL9 AP4M1 C19orf53 RNF113A RP11-408E5.4 SPESP1 RBM8A PSORS1C2 COX7B2 TIPIN RBP7 BYSL RPL36
HHLA2 NAALADL2 RP1-253B10.1 AC109486.1 AL022067.1 ZSCAN5A HNRNPA1P8 USP7 MTND4P35 KPTN GEMIN8P4 MAD2L1BP RNF125 C2CD3 TUBB8P7 DCDC2 ALOXE3 ABCF2 RP11-341D18.2 TAFA3 C19orf67 SOAT2 RP11-24M17.3 CNNM2 ZNHIT3
DNAJC15 AKIRIN2 RPL19P11 PRR20C TOPAZ1 SNAI1 PSPC1 FAM162B CCDC116 PPP1R3B RP11-102M11.1 ZNF581 ZP3 TFB2M TBPL1 RP11-529J17.3 DBR1 CSAG4 VCX RP11-432M8.8 DCP1A PSMD9 SKOR1 TRIM51 RP11-347H15.5
